protein disulfide oxidoreductase activity
Homo sapiens, Harmonizome dataset GO Molecular Function Annotations 2015

Catalysis of the reaction: a protein with reduced sulfide groups = a protein with oxidized disulfide bonds. (Gene Ontology, GO_0015035)

Link: http://amigo.geneontology.org/amigo/term/GO:0015035
Set type: molecular function

Genes (24):
- TXN2 (thioredoxin 2)
- TXNDC8 (thioredoxin domain containing 8)
- GRXCR1 (glutaredoxin and cysteine rich domain containing 1)
- TXNDC2 (thioredoxin domain containing 2)
- GLRX3 (glutaredoxin 3)
- TXN (thioredoxin)
- CHCHD4 (coiled-coil-helix-coiled-coil-helix domain containing 4)
- DNAJC10 (DnaJ heat shock protein family (Hsp40) member C10)
- CCS (copper chaperone for superoxide dismutase)
- GLRX (glutaredoxin)
- TXNRD3 (thioredoxin reductase 3)
- GLRX5 (glutaredoxin 5)
- SH3BGRL3 (SH3 domain binding glutamate rich protein like 3)
- TXNRD1 (thioredoxin reductase 1)
- PTGES2 (prostaglandin E synthase 2)
- TXNL1 (thioredoxin like 1)
- GFER (growth factor, augmenter of liver regeneration)
- ERO1A (endoplasmic reticulum oxidoreductase 1 alpha)
- GSTK1 (glutathione S-transferase kappa 1)
- ENOX2 (ecto-NOX disulfide-thiol exchanger 2)
- STAB2 (stabilin 2)
- ERO1B (endoplasmic reticulum oxidoreductase 1 beta)
- STAB1 (stabilin 1)
- GLRX2 (glutaredoxin 2)
